CREB1 (cAMP responsive element binding protein 1)
Homo sapiens, ChEA3 tissue library, prostate

Content: genes co-expressed with the factor in samples of this tissue

Co-expressed genes (300):
ACVR2A SPOPL KCNJ13 HAPSTR1 TMF1 FBXL13 ZNF701 ZNF518A ARK2N RP11-815J4.6 DCP1A ZNF267 NKAPP1 ZNF718 KIF27 TAOK1 CSNK1G1 NFATC3 CASP8AP2 UHRF2P1 POLR1HASP YTHDF3 MTRF1L CD99P1 MAP3K1
PLGLB1 ZRANB1 PARGP1 EIF2AK3 BBOF1 PPP1R2 SUGT1P2 SNRK BMS1P2 TMEM161B SUGT1 NBPF1 RP11-477J21.2 CCPG1 GNRHR AC092835.2 MOSMO WRN VDAC1P8 RP11-55J15.2 SUZ12P1 RP13-210D15.9 CYP2G1P ZNF512 LINC00431
SUGT1P3 RP11-73B2.6 DASS-23B5.1 SLC71A3P SCAMP1 RP11-1223D19.1 RP11-407P15.1 RIC1 IDI2 RP11-236F9.2 RPL23AP53 ZNF550 GCSHP3 STX17 ZNF839P1 RP11-157L3.6 ZNF137P FDPSP7 EIF4ENIF1 RP13-210D15.4 AC005779.2 RAB40A RPL23AP51 BPIFB9P FAM91A1
CLCP1 ANKRD62P1 UBE2Q2P2 LMO7DN ENPP7P4 DEFB109B AC000095.12 CLDN34 ZNF322 UBXN8 GS1-124K5.8 LINC00674 RP11-697N18.3 AC108938.5 LRRC37BP1 TMEM247 GS1-114I9.3 PARP4P3 AC004381.8 AC016582.2 HYCC2 RP11-605P22.1 SMURF2P1 XX-FW81066F1.2 HSFY2
TCAF2P1 RP11-402G3.5 PKD1L3 CR848007.2 RP11-303G3.6 C21orf91 PLGLB2 GPR79P AC131097.4 ADH1A ANKRD18CP CTD-2313N18.7 DEFB109A INHCAP TPTE2P5 RP11-848P1.9 AC025263.3 RP5-937E21.8 REG3A RP11-343C2.7 TSSK1B RP13-33H18.1 PPP1R2P1 SHQ1 OR2A1
RP11-433C9.3 RP11-15B24.3 RP11-403I13.4 DEFB109D GLUD1P6 ALPI DEFB131A RP11-1221G12.2 CSH1 ZFP90 LCORL RP11-586K12.13 RP11-495P10.10 RP11-536C10.20 ACYP2 TRGV1 PRSS51 RP11-192I24.1 ZBTB45P1 AP005242.1 ADGRE1 OR8T1P PGBD4P3 RP11-574E24.3 SEPTIN7P6
GS1-600G8.4 USP3 IL21 AC055876.1 RP1-172N19.1 MRPL42P4 SIGLEC22P HCG27 RAB40AL ZNF154 IGKJ2 RP11-100G15.10 OR6E1P RP11-382B18.5 SIGLEC6 RP11-23J9.6 RP11-77K12.5 CTD-2285G11.1 WFIKKN2 SEC22B OR5BK1P RP11-266K4.1 RBMY2BP PGA5 PTEN
RP11-206L10.8 CEP164P1 RP11-632K20.2 CSPG4P5 AC007228.8 RP11-506K19.1 RP13-228J13.10 BMS1P21 LDC1P CTD-2649C14.1 ARSLP1 PFN1P3 UGT2A3 RP11-481L19.3 ENPP7P1 NME2P1 RP11-113C12.4 RP11-403P17.5 GAN KLF17P2 RP11-141C7.5 H1-12P CTD-2547E10.6 ENDOU RPL23AP34
LRRC37B MRPL35P3 RP11-474N8.9 ANKFN1 AC073135.8 CICP6 ZNF197 RP11-340E6.1 TRGV5 SPDYE18 RP11-295P9.13 FAM74A3 TSTD3P CLEC19A RP4-614O4.11 RP11-342A23.1 RP11-123K3.4 SPTLC1P1 ALG1L2 ZCCHC18 BCRP7 GOLGA8M SAA2-SAA4 OR5BT1P STK4
AC090774.2 CSH2 CYP4A26P RNF186 MIPEPP3 AF011889.5 SMIM2 AC093063.2 ZNF23 FGF10 RP3-370M22.8 GIMD1 HMGN2P20 RP11-215A19.2 RP11-402G3.3 PPP1R2P4 EEF1DP2 CPEB2 GS1-259H13.13 RP11-330M2.4 ENPP7P7 RP11-844P9.2 CDX1 CTD-2666L21.1 RPL7P52
EPB41L5 ATXN3L RP11-727A23.8 RP11-98L5.5 OR2A9P OR7E101P RP11-536C10.12 RP1-37E16.12 RNF103 RP11-141C7.2 RP4-809F18.1 TP53TG3D ZBTB32 REP15 FAM187B2P FAM238A ADAM20P1 RP11-212P7.1 RP11-885B4.2 ABCB1 RP11-65B7.2 TPTEP1 RP11-795F19.5 RP11-508N22.9 MISFA
CLEC20A RP11-369J21.13 ZNF529 ESRRAP2 PRIM2 BMS1P7 UBE2Q2P6 RP11-119D9.4 LGALS17A IDSP1 ANTXRLP1 HCG22 C5orf67 CTXN2 ENPP7P2 SRP54-AS1 KIZ IMPA1P1 SPDYE1 CHST4 RP11-145E5.5 PA2G4P4 TEX21P GPAA1P1 OR7E12P
